Set: GOBP_POSITIVE_REGULATION_OF_TRANSPORTER_ACTIVITY
Species: Mus musculus
Database: MSigDB 2026.2.Mm, GO biological process
Description: positive regulation of transporter activity
Exact source: GO:0032411

Members (80):
- Adrb1 (adrenergic receptor, beta 1)
- Alox5 (arachidonate 5-lipoxygenase)
- Amigo1 (adhesion molecule with Ig like domain 1)
- Arc (activity regulated cytoskeletal-associated protein)
- Asic2 (acid-sensing ion channel 2)
- Asph (aspartate-beta-hydroxylase)
- Atp2a1 (ATPase, Ca++ transporting, cardiac muscle, fast twitch 1)
- Atp7a (ATPase, copper transporting, alpha polypeptide)
- Atpsckmt (ATP synthase C subunit lysine N-methyltransferase)
- Bmp4 (bone morphogenetic protein 4)
- Cacna2d1 (calcium channel, voltage-dependent, alpha2/delta subunit 1)
- Cacnb3 (calcium channel, voltage-dependent, beta 3 subunit)
- Cacnb4 (calcium channel, voltage-dependent, beta 4 subunit)
- Cacng2 (calcium channel, voltage-dependent, gamma subunit 2)
- Cacng3 (calcium channel, voltage-dependent, gamma subunit 3)
- Cacng4 (calcium channel, voltage-dependent, gamma subunit 4)
- Cacng8 (calcium channel, voltage-dependent, gamma subunit 8)
- Casq1 (calsequestrin 1)
- Chp1 (calcineurin-like EF hand protein 1)
- Clcn2 (chloride channel, voltage-sensitive 2)
- Cnksr3 (Cnksr family member 3)
- Coa8 (cytochrome c oxidase assembly factor 8)
- Cracr2a (calcium release activated channel regulator 2A)
- Ctss (cathepsin S)
- Dnm2 (dynamin 2)
- Edn1 (endothelin 1)
- Ednra (endothelin receptor type A)
- Ehd3 (EH-domain containing 3)
- Fgf13 (fibroblast growth factor 13)
- Fgf14 (fibroblast growth factor 14)
- Gper1 (G protein-coupled estrogen receptor 1)
- Hcn1 (hyperpolarization activated cyclic nucleotide gated potassium channel 1)
- Htr3a (5-hydroxytryptamine (serotonin) receptor 3A)
- Htr3b (5-hydroxytryptamine (serotonin) receptor 3B)
- Ikbkb (inhibitor of kappaB kinase beta)
- Kcna1 (potassium voltage-gated channel, shaker-related subfamily, member 1)
- Kcnc1 (potassium voltage gated channel, Shaw-related subfamily, member 1)
- Kcnc2 (potassium voltage gated channel, Shaw-related subfamily, member 2)
- Kcne1 (potassium voltage-gated channel, Isk-related subfamily, member 1)
- Kcne2 (potassium voltage-gated channel, Isk-related subfamily, gene 2)
- Kcne3 (potassium voltage-gated channel, Isk-related subfamily, gene 3)
- Kcnj11 (potassium inwardly rectifying channel, subfamily J, member 11)
- Kcnk3 (potassium channel, subfamily K, member 3)
- Kctd7 (potassium channel tetramerisation domain containing 7)
- Kif5b (kinesin family member 5B)
- Lrrc26 (leucine rich repeat containing 26)
- Lrrc38 (leucine rich repeat containing 38)
- Lrrc52 (leucine rich repeat containing 52)
- Lrrc55 (leucine rich repeat containing 55)
- Myo5a (myosin VA)
- Nedd4l (neural precursor cell expressed, developmentally down-regulated gene 4-like)
- Nipsnap2 (nipsnap homolog 2)
- Nlgn3 (neuroligin 3)
- Ntsr1 (neurotensin receptor 1)
- Park7 (Parkinson disease (autosomal recessive, early onset) 7)
- Pirt (phosphoinositide-interacting regulator of transient receptor potential channels)
- Plcg2 (phospholipase C, gamma 2)
- Prkcd (protein kinase C, delta)
- Prkg1 (protein kinase, cGMP-dependent, type I)
- Ptafr (platelet-activating factor receptor)
- Reln (reelin)
- Rgn (regucalcin)
- S100a1 (S100 calcium binding protein A1)
- Scn1b (sodium channel, voltage-gated, type I, beta)
- Slc25a4 (solute carrier family 25 (mitochondrial carrier, adenine nucleotide translocator), member 4)
- Snap25 (synaptosomal-associated protein 25)
- Stac (src homology three (SH3) and cysteine rich domain)
- Stac2 (SH3 and cysteine rich domain 2)
- Stac3 (SH3 and cysteine rich domain 3)
- Stim1 (stromal interaction molecule 1)
- Stim2 (stromal interaction molecule 2)
- Stimate (STIM activating enhancer)
- Strit1 (small transmembrane regulator of ion transport 1)
- Syngr3 (synaptogyrin 3)
- Tcaf1 (TRPM8 channel-associated factor 1)
- Tesc (tescalcin)
- Trpc6 (transient receptor potential cation channel, subfamily C, member 6)
- Vmp1 (vacuole membrane protein 1)
- Wnk2 (WNK lysine deficient protein kinase 2)
- Wnk3 (WNK lysine deficient protein kinase 3)
